# Klippel-Feil syndrome 4

Organism: Mus musculus
Source: Alliance of Genome Resources disease annotations
Evidence codes: IEA electronic annotation

A Klippel-Feil syndrome that has material basis in homozygous mutation in the MYO18B gene on chromosome 22q12.

Associated genes (1):
- Myo18b (myosin XVIIIb): implicated via orthology, IEA based on MYO18B (Hsa)

Identifier: DOID:0080592
Synonyms: KFS4; Klippel-Feil anomaly-myopathy-facial dysmorphism syndrome; Klippel-Feil syndrome 4, autosomal recessive, with myopathy and facial dysmorphism; Klippel-Feil syndrome 4, autosomal recessive, with nemaline myopathy and facial dysmorphism; MYO18B-related condition; MYO18B-RELATED DISORDERS
Parent terms: is a autosomal recessive disease; is a Klippel-Feil syndrome; is a nemaline myopathy; is a Craniofacial Abnormalities
